Organism: Homo sapiens
Source: ChEA3, Enrichr query co-occurrence library
Content: the 300 genes that most often appear with the factor in gene lists submitted for enrichment analysis

Co-occurring genes (298):
NCOA3 BHLHE40 HHAT CTDSP2 EGR1 PXDN JUN FOXO3 FOS MEF2D HOOK2 BCL6 ZFP36L1 TRAF3 DUSP12 DDIT4 KLF6 ARID1A TXNIP ARID5B FOSL2 FEM1C ETV6 AHNAK LRIG1
CHD6 HECA JUNB ZFHX3 SMAD3 IRS2 ZMIZ1 KLF9 FOXO1 AURKB HOOK1 KLF4 ETS1 MRTFA PKN1 FOXK1 NFIC HIVEP2 RXRA PDPK1 EFNA2 RARA NFIA BCL9L CDKN1A
PIGU DPYSL2 SGK1 ITM2C SLC2A3 RERE NDRG1 IRF1 MYC FOXP1 ZFP36 BTG2 MYH9 ID2 ATF3 KLF13 ZFP36L2 DUSP6 NCOR2 NFAT5 GNPDA1 ETS2 AKAP13 IRF2BP2 SPEN
RHOB PRNP RUNX1 ABCA1 MELTF KDM6B CITED2 GATD3 FOXN3 STAT3 PRKCSH PIK3R1 TNS1 NFIL3 WNK1 NFKB1 NFIX SRCAP ULK1 ITPKB GSE1 DDR2 NFKBIA ZBTB4 SOX4
SMIM29 NR3C1 PLPPR3 NR4A2 SLC38A2 MLF2 NOTCH1 CELSR1 KLF3 FLNB CUX1 TSC22D1 TCF7L2 BAZ2A TGFBR2 RREB1 TNRC18 CCND2 JUND CEBPB ATXN1 EPAS1 SMAD7 SORL1 MKNK2
NRIP1 PITRM1 SH3PXD2A VEGFA RORA MXI1 DNPEP POLR2A NUAK1 MCL1 SP1 FNDC3B TRIB1 CD9 CIC BTG1 BMAL1 ZBTB20 WASF2 MEF2A TSC22D3 SERPINB8 HBP1 ACTN1 NEDD9
EP300 SMARCA2 ID3 MNT LASP1 ZHX2 BRIP1 DUSP5 IQSEC1 PBX1 KMT2B KLF2 AGO2 SLC2A1 ATP2B4 PGAP3 ARID1B NR4A1 JARID2 CRTC3 KHSRP DYNC1H1 NFIB ARRDC3 AFF1
RGS2 IRF2 POLR1G SESN1 ITPR3 DDIT3 ST3GAL1 IRS1 TNRC6B CREBBP LMO4 CHD9 FADS1 TRIM8 NIBAN1 LAMC1 JADE2 HIPK2 TET3 PLXNA1 TNS3 SERTAD2 ETV5 FGFR1 SLC44A2
TNFAIP3 CREB3L2 DHRS3 ACTB BACH2 FOSB CCND1 DLEC1 TLE3 HIP1 LCOR NAV2 LDLR C1D CPEB4 MLLT6 VCL KMT2A IER5 ANK1 BCL3 COLEC11 BCL9 MXD4 CBLB
KIF1B GABARAPL1 ABR HIVEP1 JAG1 GATAD2B FASN ABLIM1 FANCA ARID3A DDOST ASAP1 PRRC2B NCOA2 ZYX LPP BCL11A SRRM2 PFKFB3 NEDD4L MYCBP2 KLF10 TGIF1 RYBP BCOR
NFE2L1 FRMD4A THBS1 MAF PPP1R15A HDAC4 MAFB CHD7 IVNS1ABP NOTCH2 PRDM2 CCNG2 FURIN TACC1 SASH1 PHF2 ARHGEF3 KLF7 SLC9A1 MED13L TRIO KLHL24 BRD2 CELF2 NFE2L2
UBR4 CDKN1B UTRN DYRK2 TLE4 NAV1 HSPB1 KMT2C RIPOR1 SLC7A5 NCOA1 BBX HEG1 SETD1B FRY TNFRSF1A PHF21A ID1 AHDC1 SQSTM1 GADD45B SDC4 GADD45A

Transcription factor: FOXJ2 (forkhead box J2)
